# positive regulation of mitotic DNA damage checkpoint

Organism: Canis lupus familiaris
Source: Gene Ontology annotations
Aspect: biological process
Evidence codes: IEA electronic annotation

Any process that activates or increases the frequency, rate or extent of mitotic DNA damage checkpoint.

Genes annotated directly (1):
- MAP3K20 (mitogen-activated protein kinase kinase kinase 20): involved in, IEA

Identifier: GO:1904291
Synonyms: up regulation of mitotic DNA damage checkpoint; up-regulation of mitotic DNA damage checkpoint; upregulation of mitotic DNA damage checkpoint
Parent terms: is a positive regulation of cell cycle process; is a regulation of mitotic DNA damage checkpoint; is a positive regulation of DNA damage checkpoint
Regulates: positively regulates mitotic DNA damage checkpoint signaling
